Organism: Homo sapiens
Source: singleCellBase
Tissue: Cerebrospinal fluid

Markers, PMID 32859762 (2):
PPBP, HEMGN

Cell type: Platelet, Cerebrospinal fluid
Papers: A pathogenic and clonally expanded B cell transcriptome in active multiple sclerosis
